Organism: Homo sapiens
Source: ChEA3 tissue library, lung
Content: genes co-expressed with the factor in samples of this tissue

Co-expressed genes (300):
RP11-291L22.9, MC1R, EP400, PDPK2P, ULK1, PRR12, ZFP41, EPN1, TRIM17, LRFN3, RP11-274B21.3, SIX5, NEURL4, ZNF213, DNASE1L2, BICRA, SSPOP, NUTM2D, ATXN2L, PCNX3, NPLOC4, IQSEC2, ZNF865, SAMD4B, RPTOR,
BCL9L, FBRS, RP11-261C10.7, CIC, CAMTA2, FOXK1, SLC16A6P1, RP11-384K6.6, UBALD1, MST1, CICP16, GTF2IP20, SYVN1, NUTM2A, SLC45A4, LA16C-60H5.7, PELP1, GLIS2, MEGF8, VPS53, WDR81, NLGN2, RP11-496I2.5, CNOT3, SETD1A,
PMM2, CDC42BPB, RP11-385D13.1, CLCN7, C1QTNF6, TMEM184A, SYMPK, RP11-668G10.2, SMCR8, KLC2, PRMT2IP, FBXL19, AP5Z1, DAGLA, SLC4A2, SURF6, KNG1, BCAN, RNF44, MED25, RRP12, SFXN5, BX004987.1, SOX12, SERHL2,
ACSM5, TRAPPC12, CYP4F35P, CLUH, SCAF1, POMT2, CYP4F2, FOXD3, SLC34A3, KIAA1549, VPS9D1, CASTOR3P, ZSWIM8, FBXW8, LRRC37A3, ASIC3, ABCB8, DNM1, ZNF628, AKT1S1, MAVS, ZNF316, TBC1D3B, TMEM184B, PANX2,
CPSF1P1, SLC12A9, ZFPM1, PABPC4, SLC6A9, FSCN2, PROSER3, GRAMD1A, MAP3K10, PAK4, KMT2B, FSD2, NBPF1, PLCD3, OPA3, MGRN1, R3HDM2, RNF2P1, PPP1R9B, FBXW10B, BRD4, SETD1B, ING5, POLR1A, LAMA5,
EHMT1, CROCCP2, PDPR, CRTC1, PLEKHG2, RP11-309L24.4, SH2B1, ARMC5, ALDH3B1, JAKMIP3, EME2, RNF215, MAZ, BAHCC1, CTDNEP1, AKT2, SRCAP, RP11-274B21.12, RPH3AL, LLNLF-173C4.1, CLN6, PLEKHH3, MAPKAPK5, ZNF282, PCBP2,
FAM86FP, TRIOBP, NCOR2, ITPRIPL2, COG8, DCLK2, PPP1R16A, UNKL, RP11-343C2.7, WNT7B, OPLAH, TPCN2, CTC-281F24.5, ZNF598, WDR24, FLG, LTBR, MICAL3, ANKRD20A5P, ZNF205, CHFR, MAP3K11, RP11-403F21.4, CUL9, FBRSL1,
SARM1, EPB41L1, NUTM2E, DENND1A, GTF2IP12, ANKLE2, GGN, CRAMP1, CCDC120, CSPG4P11, PUS1, CHERP, NEK9, DLG5, BEND3P3, ZSWIM9, KMT2D, RNF224, CYP4F12, NUTM2B, RP11-497H16.7, IGF1R, SLC71A3P, DHX34, MBD6,
KLF16, FIZ1, GSTZ1, PNPLA3, TRRAP, RP11-250H24.2, SCARB1, MAFK, GAPDHS, TBC1D10B, NPHP4, RP11-146E13.5, HCFC1, FGF11, ZNF629, SLC26A1, BEAN1, ATP8A2P2, ATG2A, HSD17B1P1, TRPV6, IRS2, CAPN15, C11orf42, PHF12,
REXO1, HSF1, USF2, HSD17B1, AL589743.1, D2HGDH, CROCCP3, ZC3H18, SACK1G, HTR1D, ANKRD52, NUMBL, DESI1, RBP5, TRPV1, NPAS2, MBLAC1, SBF2, SNX18P26, AC068279.3, ALX3, SNORC, CTD-2575K13.6, SRGAP2, PDPK1,
SCAMP4, DLGAP4, TKT, GSK3A, RP11-392E22.5, GAREM2, ZNF341, PKD1P6, WIZ, QPCTL, ANO8, PRKCSH, LHX4, AGAP1, CYP4F3, ZZEF1, MYLK4, BCORL1, G6PD, FANCC, PYY2, GLIS3, SNX18P3, ARIH1, CNNM1,
PHKA2, RP11-392E22.9, FER1L5, RAI1, RNF103, TSKU, SMG1P7, CR848007.2, RBM28, RP11-5A19.5, ZNF444, E2F4, RP11-576N17.3, GPT, HNRNPA1P33, DNM1P51, CICP14, SIGLEC10, NR2E3, CCDC183, LMTK2, NRBF2P5, HEATR5A, PLEKHA6, TMEM278

Transcription factor: MNT (MAX network transcriptional repressor)
